Organism: Homo sapiens
Source: Harmonizome dataset PFOCR Pathway Figure Associations 2024
Set type: pathway
Association: protein-pathway associations extracted from figures in published literature
Measurement: association by literature curation

Genes (9):
ABCC5, CERK, FTH1, GPX4, IFNG, LCN2, PGAM1, SLC7A11, VDAC1

Set: PMC10982379__F6
Ferroptosis by PI3K/Akt signaling pathway: a promising therapeutic axis in cancer (Pathway Figure Optical Character Recognition, )
Study: PMC10982379
Link: https://pfocr.wikipathways.org/figures/PMC10982379__F6.html
